Gene list: GOBP_RESPONSE_TO_GRAM_POSITIVE_BACTERIUM
Species: Mus musculus
Database: MSigDB 2026.2.Mm, GO biological process
Description: response to Gram-positive bacterium
Exact source: GO:0140459

Members (7):
Ap3b1, Cldn3, Enpp1, Il27, Nfkbiz, Fosl2, Muc19
